Organism: Homo sapiens
Source: DisGeNET, all sources
Class: Disease or Syndrome

Score below 0.1, mostly text-mined (6):
ADORA2B, HAS3, LCN1, MMP9, TGFB1, FEV

Disease: Combined pulmonary fibrosis and emphysema
UMLS: C4049343
